GO term: L-glutamine biosynthetic process
Species: Gallus gallus
Database: Gene Ontology annotations
Description: The chemical reactions and pathways resulting in the formation of L-glutamine.
Identifier: GO:1901704
Synonyms: L-glutamine anabolism; L-glutamine biosynthesis; L-glutamine formation; L-glutamine synthesis
Parent terms: is a L-glutamine metabolic process; is a glutamate family amino acid biosynthetic process
Aspect: biological process
Evidence codes: IBA biological aspect of ancestor; IEA electronic annotation

Genes annotated directly (2):
- GLUL (glutamate-ammonia ligase): involved in, IEA; IBA
- GSL (glutamine synthetase-like): involved in, IEA

Shown not to apply (1):
- LGSN (lengsin, lens protein with glutamine synthetase domain): involved in, IBA
